Lissodelphis peronii: curated Gene Ontology annotations
Source: UniProt-GOA
Evidence codes: ISS sequence or structural similarity

mitochondrial inner membrane (cellular component, GO:0005743)
- MT-CYB (Cytochrome b): located in, ISS
